olfactory placode
Danio rerio, FishEnrichr library Phenotype GeneRIF

Set type: genes linked to the term through PubMed papers that mention both

Genes (10):
- dmrta2 (DMRT like family A2)
- dnaaf4 (dynein axonemal assembly factor 4)
- hes1 (hes family bHLH transcription factor 1)
- lye (lymphocyte antigen-6, epidermis)
- mir34b (microRNA 34b)
- neurog1 (neurogenin 1)
- rln1 (relaxin 1)
- sox10 (SRY-box transcription factor 10)
- sox21a (SRY-box transcription factor 21a)
- sparc (secreted protein, acidic, cysteine-rich (osteonectin))
